# NONHSAG012657

Organism: Homo sapiens
Source: miEAA, NPInter mature

microRNAs (4):
hsa-miR-506-3p hsa-miR-409-5p hsa-miR-668-3p hsa-miR-299-3p
